Gene set: MP:0002089 abnormal postnatal growth/weight/body size
Species: Mus musculus
Database: Enrichr library MGI Mammalian Phenotype 2017
Set type: genes associated with a phenotype

Genes (29):
- Agt (angiotensinogen)
- Ptpra (protein tyrosine phosphatase receptor type A)
- Igf1 (insulin-like growth factor 1)
- Mmp14 (matrix metallopeptidase 14 (membrane-inserted))
- Slc27a4 (solute carrier family 27 (fatty acid transporter), member 4)
- Sox13 (SRY (sex determining region Y)-box 13)
- Phex (phosphate regulating endopeptidase homolog, X-linked)
- Igf1r (insulin-like growth factor I receptor)
- Hmga2 (high mobility group AT-hook 2)
- Fam20c (FAM20C, golgi associated secretory pathway kinase)
- Mstn (myostatin)
- Psen1 (presenilin 1)
- Ggt1 (gamma-glutamyltransferase 1)
- Ticam1 (TIR domain containing adaptor molecule 1)
- Cacna1a (calcium channel, voltage-dependent, P/Q type, alpha 1A subunit)
- Gpr50 (G-protein-coupled receptor 50)
- Fgfr3 (fibroblast growth factor receptor 3)
- Airn (antisense Igf2r RNA)
- Zfx (zinc finger protein X-linked)
- Vamp2 (vesicle-associated membrane protein 2)
- Stac3 (SH3 and cysteine rich domain 3)
- Irs1 (insulin receptor substrate 1)
- Oca2 (oculocutaneous albinism II)
- Npr2 (natriuretic peptide receptor 2)
- Acsl3 (acyl-CoA synthetase long-chain family member 3)
- Traf4 (TNF receptor associated factor 4)
- Frem1 (Fras1 related extracellular matrix protein 1)
- Col2a1 (collagen, type II, alpha 1)
- Ptpn1 (protein tyrosine phosphatase, non-receptor type 1)
